Organism: Schizosaccharomyces pombe
Source: PomBase single-locus phenotype annotations

Genes whose perturbation gives this phenotype (2):
- erg2 (C-8 sterol isomerase Erg2): erg2delta (deletion, microscopy) PMID:18310029
- pms1 (MutL family mismatch-repair protein Pms1): pms1delta (deletion, microscopy) PMID:9258673

Further genes annotated to more specific terms (20):
cwf12, git3, lys12, nth1, nvj2, pho1, pzh1, rec12, rip1, rpl1902, sfc4, SPOM_SPAC11D3.06, SPOM_SPAC1B3.15C, SPOM_SPBC106.03, SPOM_SPBC16C6.01C, SPOM_SPCC550.08, SPOM_SPCC736.13, tos4, vms1, xrc4

Phenotype: abnormal ascus morphology
A phenotype characterized by altered ascus morphology, i.e. the size, shape, or structure of the ascus is abnormal.
Identifier: FYPO:0005156
Parent terms: is a abnormal phenotype
Child terms with annotated genes: large ascus (20)
